Organism: Mus musculus
Source: Gene Ontology annotations
Aspect: molecular function
Evidence codes: IBA biological aspect of ancestor; IEA electronic annotation; IMP mutant phenotype; ISO sequence orthology

Genes annotated directly (4):
- Gp6 (glycoprotein 6 platelet): enables, IMP PMID:27609517
- Itga11 (integrin alpha 11): enables, ISO
- Itga2 (integrin alpha 2): enables, IEA; ISO
- Oscar: enables, IMP PMID:21841309; IBA; ISO PMID:21841309

Further genes annotated to more specific terms (2):
Ddr1, Ddr2

GO term: collagen receptor activity
Combining with a collagen and transmitting the signal from one side of the membrane to the other to initiate a change in cell activity.
Identifier: GO:0038064
Synonyms: transmembrane collagen receptor activity
Parent terms: is a transmembrane signaling receptor activity
Child terms with annotated genes: protein tyrosine kinase collagen receptor activity (2)
